microRNA set: methylguanosine-cap decapping (GO:0110156)
Species: Homo sapiens
Database: miEAA, GO Annotations indirect mature

microRNAs (66):
hsa-miR-1208, hsa-miR-6727-3p, hsa-miR-34b-3p, hsa-miR-4279, hsa-miR-26b-5p, hsa-miR-5586-3p, hsa-miR-1910-3p, hsa-miR-6778-3p, hsa-miR-5186, hsa-miR-6516-5p, hsa-miR-193b-3p, hsa-miR-8057, hsa-miR-6086, hsa-miR-6747-3p, hsa-miR-2467-3p, hsa-miR-562, hsa-miR-377-5p, hsa-miR-3174, hsa-miR-3662, hsa-miR-6500-3p, hsa-miR-4465, hsa-miR-3650, hsa-miR-4257, hsa-miR-8055, hsa-miR-6829-3p,
hsa-miR-6513-3p, hsa-miR-181a-5p, hsa-miR-33a-3p, hsa-miR-3614-5p, hsa-miR-4719, hsa-miR-455-3p, hsa-miR-143-5p, hsa-miR-1827, hsa-miR-1323, hsa-miR-4252, hsa-miR-215-5p, hsa-miR-550b-2-5p, hsa-miR-3646, hsa-miR-665, hsa-miR-6499-3p, hsa-miR-1304-5p, hsa-miR-4307, hsa-miR-21-5p, hsa-miR-1297, hsa-miR-6760-3p, hsa-miR-26a-5p, hsa-miR-1227-3p, hsa-miR-129-5p, hsa-miR-4722-3p, hsa-miR-8062,
hsa-miR-6840-3p, hsa-miR-650, hsa-miR-6890-3p, hsa-miR-1247-3p, hsa-miR-4785, hsa-miR-1304-3p, hsa-miR-548o-3p, hsa-miR-4284, hsa-miR-192-5p, hsa-miR-24-3p, hsa-miR-4695-5p, hsa-miR-3612, hsa-miR-4698, hsa-miR-1976, hsa-miR-6791-3p, hsa-miR-6511a-5p
